Organism: Saccharomyces cerevisiae
Source: YeastEnrichr library GO Biological Process 2018
Set type: genes annotated to a Gene Ontology biological process

Genes (30):
LOA1, VPS53, OSH7, VFA1, APL6, MRL1, MVB12, VPS38, TMN3, MON1, VPS41, APS3, VAM3, APL2, APL4, VPS30, VPS45, MON2, VPS36, GID10, TMN2, PEP12, VPS33, DID2, APS1,
APL5, VID24, HSE1, VPS1, DID4

Gene set: VPS9
